Organism: Homo sapiens
Source: Harmonizome dataset GO Cellular Component Annotations 2025
Set type: cellular component
Association: gene-cellular component associations from curated gene annotations
Measurement: association by literature curation

Genes (54):
- ABCD1 (ATP binding cassette subfamily D member 1)
- ABCD2 (ATP binding cassette subfamily D member 2)
- ABCD3 (ATP binding cassette subfamily D member 3)
- ABCD4 (ATP binding cassette subfamily D member 4)
- ACBD5 (acyl-CoA binding domain containing 5)
- AGPS (alkylglycerone phosphate synthase)
- ALDH3A2 (aldehyde dehydrogenase 3 family member A2)
- ATAD1 (ATPase family AAA domain containing 1)
- CNOT1 (CCR4-NOT transcription complex subunit 1)
- DECR2 (2,4-dienoyl-CoA reductase 2)
- DHRS4 (dehydrogenase/reductase 4)
- DHRS7B (dehydrogenase/reductase 7B)
- FAR1 (fatty acyl-CoA reductase 1)
- FAR2 (fatty acyl-CoA reductase 2)
- FIS1 (fission, mitochondrial 1)
- GDAP1 (ganglioside induced differentiation associated protein 1)
- GLYAT (glycine-N-acyltransferase)
- GNPAT (glyceronephosphate O-acyltransferase)
- HMGCR (3-hydroxy-3-methylglutaryl-CoA reductase)
- HSD17B4 (hydroxysteroid 17-beta dehydrogenase 4)
- IMPDH2 (inosine monophosphate dehydrogenase 2)
- MAP2K2 (mitogen-activated protein kinase kinase 2)
- MAVS (mitochondrial antiviral signaling protein)
- MGST1 (microsomal glutathione S-transferase 1)
- MPV17 (mitochondrial inner membrane protein MPV17)
- NBR1 (NBR1 autophagy cargo receptor)
- PECR (peroxisomal trans-2-enoyl-CoA reductase)
- PEX10 (peroxisomal biogenesis factor 10)
- PEX11A (peroxisomal biogenesis factor 11 alpha)
- PEX11B (peroxisomal biogenesis factor 11 beta)
- PEX11G (peroxisomal biogenesis factor 11 gamma)
- PEX12 (peroxisomal biogenesis factor 12)
- PEX13 (peroxisomal biogenesis factor 13)
- PEX14 (peroxisomal biogenesis factor 14)
- PEX16 (peroxisomal biogenesis factor 16)
- PEX19 (peroxisomal biogenesis factor 19)
- PEX2 (peroxisomal biogenesis factor 2)
- PEX26 (peroxisomal biogenesis factor 26)
- PEX3 (peroxisomal biogenesis factor 3)
- PEX5 (peroxisomal biogenesis factor 5)
- PEX5L (peroxisomal biogenesis factor 5 like)
- PEX6 (peroxisomal biogenesis factor 6)
- PEX7 (peroxisomal biogenesis factor 7)
- PJVK (pejvakin)
- PNPLA8 (patatin like domain 8, phospholipase A2)
- PXMP2 (peroxisomal membrane protein 2)
- PXMP4 (peroxisomal membrane protein 4)
- RAB8B (RAB8B, member RAS oncogene family)
- SLC25A17 (solute carrier family 25 member 17)
- SLC27A2 (solute carrier family 27 member 2)
- TRIM37 (tripartite motif containing 37)
- TTC1 (tetratricopeptide repeat domain 1)
- USP30 (ubiquitin specific peptidase 30)
- ZNF260 (zinc finger protein 260)

Set: microbody membrane
The lipid bilayer surrounding a microbody. (Gene Ontology, GO_0031903)
Link: http://amigo.geneontology.org/amigo/term/GO:0031903
